Organism: Homo sapiens
Source: Harmonizome dataset Pathway Commons Protein-Protein Interactions
Set type: interacting protein
Association: protein-protein associations from low-throughput or high-throughput protein-protein interaction data
Measurement: association by data aggregation

Genes (80):
ABI3, ACTL6A, ATN1, BAZ1B, BAZ2A, BCL6, BRME1, CBFA2T2, CBFA2T3, CBX1, CBX3, CBX8, CEP170P1, CHD4, DNMT1, ETS1, GFI1, HDAC1, HDAC2, HDAC3, HDAC8, HOMER3, HSP90AA1, ID1, ID3,
KPNA1, KPNB1, LDB1, LPXN, LYL1, MBD3, NCOR1, NCOR2, NECAB2, NEUROG1, OTUD4, PBRM1, PCBD2, PRDM14, PRKAR2A, PSMD11, RBPJ, RSF1, RUNX1, RUVBL1, SAP30, SIN3A, SKIL, SMAD2, SMAD4,
SMARCA2, SMARCA4, SMARCA5, SMARCE1, SON, SP1, SPEN, SSBP2, SSBP3, SSBP4, SSRP1, SUPT16H, TAF9B, TAL1, TAL2, TCF12, TCF3, TCF4, TDP1, THRAP3, TRIM33, UBC, UBE2E2, UBQLN4, VDR,
WBP11, YAF2, YEATS4, ZBTB16, ZNF652

Gene list: RUNX1T1
runt-related transcription factor 1; translocated to, 1 (cyclin D-related). This gene encodes a member of the myeloid translocation gene family which interact with DNA-bound transcription factors and recruit a range of corepressors to facilitate transcriptional repression. The t(8;21)(q22;q22) translocation is one of the most frequent karyotypic abnormalities in acute myeloid leukemia. The translocation produces a chimeric gene made up of the 5'-region of the runt-related transcription factor 1 gene fused to the 3'-region of this gene. The chimeric protein is thought to associate with the nuclear corepressor/histone deacetylase complex to block hematopoietic differentiation. Alternative splicing results in multiple transcript variants. [provided by RefSeq, Nov 2010] (NCBI Entrez Gene Database, 862)
Link: http://www.ncbi.nlm.nih.gov/gene/862
